actin rod
Dictyostelium discoideum, Gene Ontology annotations

A cellular structure consisting of parallel, hexagonally arranged actin tubules, comprising filamentous actin and associated proteins. Actin rod structures are found in diverse organisms, having been observed in spores of Dictyostelium discoideum, Drosophila melanogaster oocytes, as well as in numerous animal cells under stress conditions.

Identifier: GO:0031002
Parent terms: is a actin filament bundle
Aspect: cellular component
Evidence codes: IDA direct assay

Genes annotated directly (1):
- sahA (AdoHyc hydrolase): located in, IDA PMID:11728467
